# plasma membrane (GO:0005886) (part 1 of 2)

Organism: Homo sapiens
Source: miEAA, GO Annotations indirect mature

microRNAs (2542):
hsa-let-7a-2-3p, hsa-let-7a-3p, hsa-let-7a-5p, hsa-let-7b-3p, hsa-let-7b-5p, hsa-let-7c-3p, hsa-let-7c-5p, hsa-let-7d-3p, hsa-let-7d-5p, hsa-let-7e-3p, hsa-let-7e-5p, hsa-let-7f-1-3p, hsa-let-7f-2-3p, hsa-let-7f-5p, hsa-let-7g-3p, hsa-let-7g-5p, hsa-let-7i-3p, hsa-let-7i-5p, hsa-miR-1-3p, hsa-miR-1-5p, hsa-miR-100-3p, hsa-miR-100-5p, hsa-miR-101-3p, hsa-miR-101-5p, hsa-miR-103a-2-5p,
hsa-miR-103a-3p, hsa-miR-103b, hsa-miR-105-5p, hsa-miR-106a-3p, hsa-miR-106a-5p, hsa-miR-106b-3p, hsa-miR-106b-5p, hsa-miR-107, hsa-miR-10a-3p, hsa-miR-10a-5p, hsa-miR-10b-3p, hsa-miR-10b-5p, hsa-miR-1178-3p, hsa-miR-1178-5p, hsa-miR-1179, hsa-miR-1180-3p, hsa-miR-1180-5p, hsa-miR-1181, hsa-miR-1182, hsa-miR-1183, hsa-miR-1184, hsa-miR-1185-1-3p, hsa-miR-1185-2-3p, hsa-miR-1185-5p, hsa-miR-1193,
hsa-miR-1197, hsa-miR-1199-3p, hsa-miR-1199-5p, hsa-miR-1200, hsa-miR-1202, hsa-miR-1203, hsa-miR-1204, hsa-miR-1205, hsa-miR-1206, hsa-miR-1207-3p, hsa-miR-1207-5p, hsa-miR-1208, hsa-miR-122-3p, hsa-miR-122-5p, hsa-miR-1224-3p, hsa-miR-1224-5p, hsa-miR-1225-3p, hsa-miR-1225-5p, hsa-miR-1226-3p, hsa-miR-1226-5p, hsa-miR-1227-3p, hsa-miR-1227-5p, hsa-miR-1228-3p, hsa-miR-1228-5p, hsa-miR-1229-3p,
hsa-miR-1229-5p, hsa-miR-122b-3p, hsa-miR-122b-5p, hsa-miR-1231, hsa-miR-1233-3p, hsa-miR-1233-5p, hsa-miR-1234-3p, hsa-miR-1236-3p, hsa-miR-1236-5p, hsa-miR-1237-3p, hsa-miR-1237-5p, hsa-miR-1238-3p, hsa-miR-1238-5p, hsa-miR-124-3p, hsa-miR-124-5p, hsa-miR-1243, hsa-miR-1244, hsa-miR-1245a, hsa-miR-1245b-3p, hsa-miR-1245b-5p, hsa-miR-1246, hsa-miR-1247-3p, hsa-miR-1247-5p, hsa-miR-1248, hsa-miR-1249-3p,
hsa-miR-1249-5p, hsa-miR-1250-3p, hsa-miR-1250-5p, hsa-miR-1251-3p, hsa-miR-1251-5p, hsa-miR-1252-3p, hsa-miR-1252-5p, hsa-miR-1253, hsa-miR-1255a, hsa-miR-1255b-2-3p, hsa-miR-1255b-5p, hsa-miR-1256, hsa-miR-1257, hsa-miR-1258, hsa-miR-125a-3p, hsa-miR-125a-5p, hsa-miR-125b-1-3p, hsa-miR-125b-2-3p, hsa-miR-125b-5p, hsa-miR-126-3p, hsa-miR-126-5p, hsa-miR-1260a, hsa-miR-1260b, hsa-miR-1261, hsa-miR-1262,
hsa-miR-1263, hsa-miR-1264, hsa-miR-1265, hsa-miR-1266-3p, hsa-miR-1266-5p, hsa-miR-1267, hsa-miR-1268a, hsa-miR-1268b, hsa-miR-1269a, hsa-miR-1269b, hsa-miR-127-3p, hsa-miR-127-5p, hsa-miR-1270, hsa-miR-1271-3p, hsa-miR-1271-5p, hsa-miR-1272, hsa-miR-1273c, hsa-miR-1273h-3p, hsa-miR-1273h-5p, hsa-miR-1275, hsa-miR-1276, hsa-miR-1277-3p, hsa-miR-1277-5p, hsa-miR-1278, hsa-miR-1279,
hsa-miR-128-1-5p, hsa-miR-128-2-5p, hsa-miR-128-3p, hsa-miR-1281, hsa-miR-1282, hsa-miR-1283, hsa-miR-1284, hsa-miR-1285-3p, hsa-miR-1285-5p, hsa-miR-1286, hsa-miR-1287-3p, hsa-miR-1287-5p, hsa-miR-1288-3p, hsa-miR-1288-5p, hsa-miR-1289, hsa-miR-129-1-3p, hsa-miR-129-2-3p, hsa-miR-129-5p, hsa-miR-1290, hsa-miR-1291, hsa-miR-1292-3p, hsa-miR-1292-5p, hsa-miR-1293, hsa-miR-1294, hsa-miR-1295a,
hsa-miR-1295b-3p, hsa-miR-1295b-5p, hsa-miR-1296-3p, hsa-miR-1296-5p, hsa-miR-1297, hsa-miR-1298-3p, hsa-miR-1298-5p, hsa-miR-1299, hsa-miR-1301-3p, hsa-miR-1301-5p, hsa-miR-1302, hsa-miR-1303, hsa-miR-1304-3p, hsa-miR-1304-5p, hsa-miR-1305, hsa-miR-1306-3p, hsa-miR-1306-5p, hsa-miR-1307-3p, hsa-miR-1307-5p, hsa-miR-130a-3p, hsa-miR-130a-5p, hsa-miR-130b-3p, hsa-miR-130b-5p, hsa-miR-132-3p, hsa-miR-132-5p,
hsa-miR-1321, hsa-miR-1322, hsa-miR-1323, hsa-miR-1324, hsa-miR-133a-3p, hsa-miR-133a-5p, hsa-miR-133b, hsa-miR-134-3p, hsa-miR-134-5p, hsa-miR-1343-3p, hsa-miR-1343-5p, hsa-miR-135a-3p, hsa-miR-135a-5p, hsa-miR-135b-3p, hsa-miR-135b-5p, hsa-miR-136-3p, hsa-miR-136-5p, hsa-miR-137-3p, hsa-miR-138-1-3p, hsa-miR-138-2-3p, hsa-miR-138-5p, hsa-miR-139-3p, hsa-miR-139-5p, hsa-miR-140-3p, hsa-miR-140-5p,
hsa-miR-141-3p, hsa-miR-141-5p, hsa-miR-142-3p, hsa-miR-142-5p, hsa-miR-143-3p, hsa-miR-143-5p, hsa-miR-144-3p, hsa-miR-144-5p, hsa-miR-145-3p, hsa-miR-145-5p, hsa-miR-1468-3p, hsa-miR-1468-5p, hsa-miR-1469, hsa-miR-146a-3p, hsa-miR-146a-5p, hsa-miR-146b-3p, hsa-miR-146b-5p, hsa-miR-1470, hsa-miR-1471, hsa-miR-147a, hsa-miR-147b-3p, hsa-miR-148a-3p, hsa-miR-148a-5p, hsa-miR-148b-3p, hsa-miR-148b-5p,
hsa-miR-149-3p, hsa-miR-149-5p, hsa-miR-150-3p, hsa-miR-150-5p, hsa-miR-151a-3p, hsa-miR-151a-5p, hsa-miR-151b, hsa-miR-152-3p, hsa-miR-152-5p, hsa-miR-153-3p, hsa-miR-153-5p, hsa-miR-1537-3p, hsa-miR-1537-5p, hsa-miR-1538, hsa-miR-1539, hsa-miR-154-3p, hsa-miR-154-5p, hsa-miR-155-3p, hsa-miR-155-5p, hsa-miR-1587, hsa-miR-15a-3p, hsa-miR-15a-5p, hsa-miR-15b-3p, hsa-miR-15b-5p, hsa-miR-16-1-3p,
hsa-miR-16-2-3p, hsa-miR-16-5p, hsa-miR-17-3p, hsa-miR-17-5p, hsa-miR-181a-2-3p, hsa-miR-181a-3p, hsa-miR-181a-5p, hsa-miR-181b-2-3p, hsa-miR-181b-3p, hsa-miR-181b-5p, hsa-miR-181c-3p, hsa-miR-181c-5p, hsa-miR-181d-3p, hsa-miR-181d-5p, hsa-miR-182-3p, hsa-miR-182-5p, hsa-miR-1825, hsa-miR-1827, hsa-miR-183-3p, hsa-miR-183-5p, hsa-miR-184, hsa-miR-185-3p, hsa-miR-185-5p, hsa-miR-186-3p, hsa-miR-186-5p,
hsa-miR-187-3p, hsa-miR-187-5p, hsa-miR-188-3p, hsa-miR-188-5p, hsa-miR-18a-3p, hsa-miR-18a-5p, hsa-miR-18b-3p, hsa-miR-18b-5p, hsa-miR-1908-3p, hsa-miR-1908-5p, hsa-miR-1909-3p, hsa-miR-1909-5p, hsa-miR-190a-3p, hsa-miR-190a-5p, hsa-miR-190b-5p, hsa-miR-191-3p, hsa-miR-191-5p, hsa-miR-1910-3p, hsa-miR-1910-5p, hsa-miR-1911-3p, hsa-miR-1911-5p, hsa-miR-1912-3p, hsa-miR-1913, hsa-miR-1914-3p, hsa-miR-1914-5p,
hsa-miR-1915-3p, hsa-miR-1915-5p, hsa-miR-192-3p, hsa-miR-192-5p, hsa-miR-193a-3p, hsa-miR-193a-5p, hsa-miR-193b-3p, hsa-miR-193b-5p, hsa-miR-194-3p, hsa-miR-194-5p, hsa-miR-195-3p, hsa-miR-195-5p, hsa-miR-196a-3p, hsa-miR-196a-5p, hsa-miR-196b-3p, hsa-miR-196b-5p, hsa-miR-197-3p, hsa-miR-197-5p, hsa-miR-1972, hsa-miR-1973, hsa-miR-1976, hsa-miR-198, hsa-miR-199a-3p, hsa-miR-199a-5p, hsa-miR-199b-3p,
hsa-miR-199b-5p, hsa-miR-19a-3p, hsa-miR-19a-5p, hsa-miR-19b-1-5p, hsa-miR-19b-2-5p, hsa-miR-19b-3p, hsa-miR-200a-3p, hsa-miR-200a-5p, hsa-miR-200b-3p, hsa-miR-200b-5p, hsa-miR-200c-3p, hsa-miR-200c-5p, hsa-miR-202-3p, hsa-miR-202-5p, hsa-miR-203a-3p, hsa-miR-203a-5p, hsa-miR-203b-3p, hsa-miR-203b-5p, hsa-miR-204-3p, hsa-miR-204-5p, hsa-miR-205-3p, hsa-miR-205-5p, hsa-miR-2052, hsa-miR-2053, hsa-miR-2054,
hsa-miR-206, hsa-miR-208a-3p, hsa-miR-208a-5p, hsa-miR-208b-3p, hsa-miR-208b-5p, hsa-miR-20a-3p, hsa-miR-20a-5p, hsa-miR-20b-3p, hsa-miR-20b-5p, hsa-miR-21-3p, hsa-miR-21-5p, hsa-miR-210-3p, hsa-miR-210-5p, hsa-miR-211-3p, hsa-miR-211-5p, hsa-miR-2110, hsa-miR-2113, hsa-miR-2114-3p, hsa-miR-2114-5p, hsa-miR-2115-3p, hsa-miR-2115-5p, hsa-miR-2116-3p, hsa-miR-2116-5p, hsa-miR-2117, hsa-miR-212-3p,
hsa-miR-212-5p, hsa-miR-214-3p, hsa-miR-214-5p, hsa-miR-215-3p, hsa-miR-215-5p, hsa-miR-216a-3p, hsa-miR-216a-5p, hsa-miR-216b-3p, hsa-miR-216b-5p, hsa-miR-217-5p, hsa-miR-218-1-3p, hsa-miR-218-2-3p, hsa-miR-218-5p, hsa-miR-219a-1-3p, hsa-miR-219a-2-3p, hsa-miR-219a-5p, hsa-miR-219b-3p, hsa-miR-219b-5p, hsa-miR-22-3p, hsa-miR-22-5p, hsa-miR-221-3p, hsa-miR-221-5p, hsa-miR-222-3p, hsa-miR-222-5p, hsa-miR-223-3p,
hsa-miR-223-5p, hsa-miR-224-3p, hsa-miR-224-5p, hsa-miR-2276-3p, hsa-miR-2276-5p, hsa-miR-2277-3p, hsa-miR-2277-5p, hsa-miR-2278, hsa-miR-2355-3p, hsa-miR-2355-5p, hsa-miR-2392, hsa-miR-23a-3p, hsa-miR-23a-5p, hsa-miR-23b-3p, hsa-miR-23b-5p, hsa-miR-23c, hsa-miR-24-1-5p, hsa-miR-24-2-5p, hsa-miR-24-3p, hsa-miR-2467-3p, hsa-miR-2467-5p, hsa-miR-25-3p, hsa-miR-25-5p, hsa-miR-2681-3p, hsa-miR-2681-5p,
hsa-miR-2682-3p, hsa-miR-2682-5p, hsa-miR-26a-1-3p, hsa-miR-26a-2-3p, hsa-miR-26a-5p, hsa-miR-26b-3p, hsa-miR-26b-5p, hsa-miR-27a-3p, hsa-miR-27a-5p, hsa-miR-27b-3p, hsa-miR-27b-5p, hsa-miR-28-3p, hsa-miR-28-5p, hsa-miR-2861, hsa-miR-2909, hsa-miR-296-3p, hsa-miR-296-5p, hsa-miR-297, hsa-miR-298, hsa-miR-299-3p, hsa-miR-299-5p, hsa-miR-29a-3p, hsa-miR-29a-5p, hsa-miR-29b-1-5p, hsa-miR-29b-2-5p,
hsa-miR-29b-3p, hsa-miR-29c-3p, hsa-miR-29c-5p, hsa-miR-300, hsa-miR-301a-3p, hsa-miR-301a-5p, hsa-miR-301b-3p, hsa-miR-301b-5p, hsa-miR-302a-3p, hsa-miR-302a-5p, hsa-miR-302b-3p, hsa-miR-302b-5p, hsa-miR-302c-3p, hsa-miR-302c-5p, hsa-miR-302d-3p, hsa-miR-302d-5p, hsa-miR-302e, hsa-miR-302f, hsa-miR-3064-3p, hsa-miR-3064-5p, hsa-miR-3065-3p, hsa-miR-3065-5p, hsa-miR-3074-3p, hsa-miR-3074-5p, hsa-miR-30a-3p,
hsa-miR-30a-5p, hsa-miR-30b-3p, hsa-miR-30b-5p, hsa-miR-30c-1-3p, hsa-miR-30c-2-3p, hsa-miR-30c-5p, hsa-miR-30d-3p, hsa-miR-30d-5p, hsa-miR-30e-3p, hsa-miR-30e-5p, hsa-miR-31-3p, hsa-miR-31-5p, hsa-miR-3115, hsa-miR-3116, hsa-miR-3117-3p, hsa-miR-3117-5p, hsa-miR-3118, hsa-miR-3119, hsa-miR-3120-3p, hsa-miR-3120-5p, hsa-miR-3121-3p, hsa-miR-3121-5p, hsa-miR-3122, hsa-miR-3123, hsa-miR-3124-3p,
hsa-miR-3124-5p, hsa-miR-3125, hsa-miR-3126-3p, hsa-miR-3126-5p, hsa-miR-3127-3p, hsa-miR-3127-5p, hsa-miR-3128, hsa-miR-3129-3p, hsa-miR-3129-5p, hsa-miR-3130-3p, hsa-miR-3130-5p, hsa-miR-3132, hsa-miR-3133, hsa-miR-3134, hsa-miR-3135a, hsa-miR-3135b, hsa-miR-3136-3p, hsa-miR-3136-5p, hsa-miR-3137, hsa-miR-3138, hsa-miR-3139, hsa-miR-3140-3p, hsa-miR-3140-5p, hsa-miR-3141, hsa-miR-3142,
hsa-miR-3143, hsa-miR-3144-3p, hsa-miR-3144-5p, hsa-miR-3145-3p, hsa-miR-3145-5p, hsa-miR-3146, hsa-miR-3147, hsa-miR-3148, hsa-miR-3149, hsa-miR-3150a-3p, hsa-miR-3150a-5p, hsa-miR-3150b-3p, hsa-miR-3150b-5p, hsa-miR-3151-3p, hsa-miR-3151-5p, hsa-miR-3152-3p, hsa-miR-3152-5p, hsa-miR-3153, hsa-miR-3154, hsa-miR-3155a, hsa-miR-3155b, hsa-miR-3156-3p, hsa-miR-3156-5p, hsa-miR-3157-3p, hsa-miR-3157-5p,
hsa-miR-3158-3p, hsa-miR-3158-5p, hsa-miR-3159, hsa-miR-3160-3p, hsa-miR-3160-5p, hsa-miR-3161, hsa-miR-3162-3p, hsa-miR-3162-5p, hsa-miR-3163, hsa-miR-3164, hsa-miR-3165, hsa-miR-3166, hsa-miR-3167, hsa-miR-3168, hsa-miR-3169, hsa-miR-3170, hsa-miR-3171, hsa-miR-3173-3p, hsa-miR-3173-5p, hsa-miR-3174, hsa-miR-3175, hsa-miR-3176, hsa-miR-3177-3p, hsa-miR-3177-5p, hsa-miR-3178,
hsa-miR-3179, hsa-miR-3180, hsa-miR-3180-3p, hsa-miR-3180-5p, hsa-miR-3181, hsa-miR-3182, hsa-miR-3183, hsa-miR-3184-3p, hsa-miR-3184-5p, hsa-miR-3185, hsa-miR-3186-3p, hsa-miR-3186-5p, hsa-miR-3187-3p, hsa-miR-3187-5p, hsa-miR-3188, hsa-miR-3189-3p, hsa-miR-3189-5p, hsa-miR-3190-3p, hsa-miR-3190-5p, hsa-miR-3191-3p, hsa-miR-3191-5p, hsa-miR-3192-3p, hsa-miR-3192-5p, hsa-miR-3193, hsa-miR-3194-3p,
hsa-miR-3194-5p, hsa-miR-3195, hsa-miR-3196, hsa-miR-3197, hsa-miR-3198, hsa-miR-3199, hsa-miR-32-3p, hsa-miR-32-5p, hsa-miR-3200-3p, hsa-miR-3200-5p, hsa-miR-3201, hsa-miR-3202, hsa-miR-320a-3p, hsa-miR-320b, hsa-miR-320c, hsa-miR-320d, hsa-miR-320e, hsa-miR-323a-3p, hsa-miR-323a-5p, hsa-miR-323b-3p, hsa-miR-323b-5p, hsa-miR-324-3p, hsa-miR-324-5p, hsa-miR-325, hsa-miR-326,
hsa-miR-328-3p, hsa-miR-328-5p, hsa-miR-329-3p, hsa-miR-329-5p, hsa-miR-330-3p, hsa-miR-330-5p, hsa-miR-331-3p, hsa-miR-331-5p, hsa-miR-335-3p, hsa-miR-335-5p, hsa-miR-337-3p, hsa-miR-337-5p, hsa-miR-338-3p, hsa-miR-338-5p, hsa-miR-339-3p, hsa-miR-339-5p, hsa-miR-33a-3p, hsa-miR-33a-5p, hsa-miR-33b-3p, hsa-miR-33b-5p, hsa-miR-340-3p, hsa-miR-340-5p, hsa-miR-342-3p, hsa-miR-342-5p, hsa-miR-345-3p,
hsa-miR-345-5p, hsa-miR-346, hsa-miR-34a-3p, hsa-miR-34a-5p, hsa-miR-34b-3p, hsa-miR-34b-5p, hsa-miR-34c-3p, hsa-miR-34c-5p, hsa-miR-3529-3p, hsa-miR-3529-5p, hsa-miR-3605-3p, hsa-miR-3605-5p, hsa-miR-3606-3p, hsa-miR-3606-5p, hsa-miR-3609, hsa-miR-361-3p, hsa-miR-361-5p, hsa-miR-3610, hsa-miR-3611, hsa-miR-3612, hsa-miR-3613-3p, hsa-miR-3613-5p, hsa-miR-3614-3p, hsa-miR-3614-5p, hsa-miR-3615,
hsa-miR-3616-3p, hsa-miR-3616-5p, hsa-miR-3617-3p, hsa-miR-3617-5p, hsa-miR-3618, hsa-miR-3619-3p, hsa-miR-3619-5p, hsa-miR-362-3p, hsa-miR-362-5p, hsa-miR-3620-3p, hsa-miR-3620-5p, hsa-miR-3621, hsa-miR-3622a-3p, hsa-miR-3622a-5p, hsa-miR-3622b-3p, hsa-miR-3622b-5p, hsa-miR-363-3p, hsa-miR-363-5p, hsa-miR-3646, hsa-miR-3649, hsa-miR-3650, hsa-miR-3651, hsa-miR-3652, hsa-miR-3654, hsa-miR-3655,
hsa-miR-3657, hsa-miR-3658, hsa-miR-3659, hsa-miR-365a-3p, hsa-miR-365a-5p, hsa-miR-365b-3p, hsa-miR-365b-5p, hsa-miR-3660, hsa-miR-3661, hsa-miR-3662, hsa-miR-3663-3p, hsa-miR-3663-5p, hsa-miR-3664-3p, hsa-miR-3664-5p, hsa-miR-3665, hsa-miR-3666, hsa-miR-3667-3p, hsa-miR-3667-5p, hsa-miR-3668, hsa-miR-367-3p, hsa-miR-367-5p, hsa-miR-3670, hsa-miR-3671, hsa-miR-3672, hsa-miR-3674,
hsa-miR-3675-3p, hsa-miR-3675-5p, hsa-miR-3677-3p, hsa-miR-3677-5p, hsa-miR-3678-3p, hsa-miR-3678-5p, hsa-miR-3679-3p, hsa-miR-3679-5p, hsa-miR-3680-3p, hsa-miR-3680-5p, hsa-miR-3681-3p, hsa-miR-3681-5p, hsa-miR-3682-3p, hsa-miR-3682-5p, hsa-miR-3683, hsa-miR-3684, hsa-miR-3685, hsa-miR-3686, hsa-miR-3688-3p, hsa-miR-3688-5p, hsa-miR-3689a-3p, hsa-miR-3689a-5p, hsa-miR-3689b-3p, hsa-miR-3689b-5p, hsa-miR-3689c,
hsa-miR-3689d, hsa-miR-3689e, hsa-miR-3689f, hsa-miR-369-3p, hsa-miR-369-5p, hsa-miR-3690, hsa-miR-3691-3p, hsa-miR-3691-5p, hsa-miR-3692-3p, hsa-miR-3692-5p, hsa-miR-370-3p, hsa-miR-370-5p, hsa-miR-3713, hsa-miR-3714, hsa-miR-371a-3p, hsa-miR-371a-5p, hsa-miR-371b-3p, hsa-miR-371b-5p, hsa-miR-372-3p, hsa-miR-372-5p, hsa-miR-373-3p, hsa-miR-373-5p, hsa-miR-374a-3p, hsa-miR-374a-5p, hsa-miR-374b-3p,
hsa-miR-374b-5p, hsa-miR-374c-3p, hsa-miR-374c-5p, hsa-miR-375-3p, hsa-miR-376a-2-5p, hsa-miR-376a-3p, hsa-miR-376a-5p, hsa-miR-376b-3p, hsa-miR-376b-5p, hsa-miR-376c-3p, hsa-miR-376c-5p, hsa-miR-377-3p, hsa-miR-377-5p, hsa-miR-378a-3p, hsa-miR-378a-5p, hsa-miR-378b, hsa-miR-378c, hsa-miR-378d, hsa-miR-378e, hsa-miR-378f, hsa-miR-378g, hsa-miR-378h, hsa-miR-378i, hsa-miR-378j, hsa-miR-379-3p,
hsa-miR-379-5p, hsa-miR-380-3p, hsa-miR-380-5p, hsa-miR-381-3p, hsa-miR-381-5p, hsa-miR-382-3p, hsa-miR-382-5p, hsa-miR-383-3p, hsa-miR-383-5p, hsa-miR-384, hsa-miR-3907, hsa-miR-3908, hsa-miR-3909, hsa-miR-3910, hsa-miR-3911, hsa-miR-3912-3p, hsa-miR-3912-5p, hsa-miR-3913-3p, hsa-miR-3913-5p, hsa-miR-3914, hsa-miR-3915, hsa-miR-3916, hsa-miR-3917, hsa-miR-3918, hsa-miR-3919,
hsa-miR-3920, hsa-miR-3921, hsa-miR-3922-3p, hsa-miR-3922-5p, hsa-miR-3923, hsa-miR-3924, hsa-miR-3925-3p, hsa-miR-3925-5p, hsa-miR-3926, hsa-miR-3927-3p, hsa-miR-3927-5p, hsa-miR-3928-3p, hsa-miR-3928-5p, hsa-miR-3929, hsa-miR-3934-3p, hsa-miR-3934-5p, hsa-miR-3935, hsa-miR-3936, hsa-miR-3937, hsa-miR-3938, hsa-miR-3939, hsa-miR-3940-3p, hsa-miR-3940-5p, hsa-miR-3941, hsa-miR-3942-3p,
hsa-miR-3942-5p, hsa-miR-3943, hsa-miR-3944-5p, hsa-miR-3945, hsa-miR-3960, hsa-miR-3972, hsa-miR-3973, hsa-miR-3974, hsa-miR-3975, hsa-miR-3976, hsa-miR-3977, hsa-miR-3978, hsa-miR-409-3p, hsa-miR-409-5p, hsa-miR-410-3p, hsa-miR-410-5p, hsa-miR-411-3p, hsa-miR-411-5p, hsa-miR-412-3p, hsa-miR-421, hsa-miR-422a, hsa-miR-423-3p, hsa-miR-423-5p, hsa-miR-424-3p, hsa-miR-424-5p,
hsa-miR-425-3p, hsa-miR-425-5p, hsa-miR-4251, hsa-miR-4252, hsa-miR-4253, hsa-miR-4254, hsa-miR-4255, hsa-miR-4256, hsa-miR-4257, hsa-miR-4258, hsa-miR-4259, hsa-miR-4260, hsa-miR-4261, hsa-miR-4262, hsa-miR-4263, hsa-miR-4264, hsa-miR-4265, hsa-miR-4266, hsa-miR-4267, hsa-miR-4268, hsa-miR-4269, hsa-miR-4270, hsa-miR-4271, hsa-miR-4272, hsa-miR-4273,
hsa-miR-4274, hsa-miR-4275, hsa-miR-4276, hsa-miR-4277, hsa-miR-4278, hsa-miR-4279, hsa-miR-4280, hsa-miR-4281, hsa-miR-4282, hsa-miR-4283, hsa-miR-4284, hsa-miR-4285, hsa-miR-4286, hsa-miR-4287, hsa-miR-4288, hsa-miR-4289, hsa-miR-429, hsa-miR-4290, hsa-miR-4291, hsa-miR-4292, hsa-miR-4293, hsa-miR-4294, hsa-miR-4295, hsa-miR-4296, hsa-miR-4297,
hsa-miR-4298, hsa-miR-4299, hsa-miR-4300, hsa-miR-4301, hsa-miR-4302, hsa-miR-4303, hsa-miR-4304, hsa-miR-4305, hsa-miR-4306, hsa-miR-4307, hsa-miR-4308, hsa-miR-4309, hsa-miR-431-3p, hsa-miR-431-5p, hsa-miR-4310, hsa-miR-4311, hsa-miR-4312, hsa-miR-4313, hsa-miR-4314, hsa-miR-4315, hsa-miR-4316, hsa-miR-4317, hsa-miR-4318, hsa-miR-4319, hsa-miR-432-3p,
hsa-miR-432-5p, hsa-miR-4320, hsa-miR-4321, hsa-miR-4322, hsa-miR-4323, hsa-miR-4324, hsa-miR-4325, hsa-miR-4326, hsa-miR-4327, hsa-miR-4328, hsa-miR-4329, hsa-miR-433-3p, hsa-miR-433-5p, hsa-miR-4330, hsa-miR-4418, hsa-miR-4420, hsa-miR-4421, hsa-miR-4422, hsa-miR-4423-3p, hsa-miR-4423-5p, hsa-miR-4424, hsa-miR-4425, hsa-miR-4426, hsa-miR-4427, hsa-miR-4428,
hsa-miR-4429, hsa-miR-4430, hsa-miR-4431, hsa-miR-4432, hsa-miR-4433a-3p, hsa-miR-4433a-5p, hsa-miR-4433b-3p, hsa-miR-4433b-5p, hsa-miR-4434, hsa-miR-4435, hsa-miR-4436a, hsa-miR-4436b-3p, hsa-miR-4436b-5p, hsa-miR-4437, hsa-miR-4438, hsa-miR-4439, hsa-miR-4440, hsa-miR-4441, hsa-miR-4442, hsa-miR-4443, hsa-miR-4444, hsa-miR-4445-3p, hsa-miR-4445-5p, hsa-miR-4446-3p, hsa-miR-4446-5p,
hsa-miR-4447, hsa-miR-4448, hsa-miR-4449, hsa-miR-4450, hsa-miR-4451, hsa-miR-4452, hsa-miR-4453, hsa-miR-4454, hsa-miR-4455, hsa-miR-4456, hsa-miR-4457, hsa-miR-4458, hsa-miR-4460, hsa-miR-4462, hsa-miR-4463, hsa-miR-4464, hsa-miR-4465, hsa-miR-4466, hsa-miR-4467, hsa-miR-4468, hsa-miR-4469, hsa-miR-4470, hsa-miR-4471, hsa-miR-4472, hsa-miR-4473,
hsa-miR-4474-3p, hsa-miR-4474-5p, hsa-miR-4475, hsa-miR-4476, hsa-miR-4477a, hsa-miR-4477b, hsa-miR-4478, hsa-miR-4479, hsa-miR-448, hsa-miR-4480, hsa-miR-4481, hsa-miR-4482-3p, hsa-miR-4482-5p, hsa-miR-4483, hsa-miR-4484, hsa-miR-4485-3p, hsa-miR-4485-5p, hsa-miR-4486, hsa-miR-4487, hsa-miR-4488, hsa-miR-4489, hsa-miR-4490, hsa-miR-4491, hsa-miR-4492, hsa-miR-4493,
hsa-miR-4494, hsa-miR-4495, hsa-miR-4496, hsa-miR-4497, hsa-miR-4498, hsa-miR-4499, hsa-miR-449a, hsa-miR-449b-3p, hsa-miR-449b-5p, hsa-miR-449c-3p, hsa-miR-449c-5p, hsa-miR-4500, hsa-miR-4501, hsa-miR-4502, hsa-miR-4503, hsa-miR-4504, hsa-miR-4505, hsa-miR-4506, hsa-miR-4507, hsa-miR-4508, hsa-miR-4509, hsa-miR-450a-1-3p, hsa-miR-450a-2-3p, hsa-miR-450a-5p, hsa-miR-450b-3p,
hsa-miR-450b-5p, hsa-miR-4510, hsa-miR-4511, hsa-miR-4512, hsa-miR-4513, hsa-miR-4514, hsa-miR-4515, hsa-miR-4516, hsa-miR-4517, hsa-miR-4518, hsa-miR-4519, hsa-miR-451a, hsa-miR-451b, hsa-miR-452-3p, hsa-miR-452-5p, hsa-miR-4520-2-3p, hsa-miR-4520-3p, hsa-miR-4520-5p, hsa-miR-4521, hsa-miR-4522, hsa-miR-4523, hsa-miR-4524a-3p, hsa-miR-4524a-5p, hsa-miR-4524b-3p, hsa-miR-4524b-5p,
hsa-miR-4525, hsa-miR-4526, hsa-miR-4527, hsa-miR-4528, hsa-miR-4529-3p, hsa-miR-4529-5p, hsa-miR-4530, hsa-miR-4531, hsa-miR-4533, hsa-miR-4534, hsa-miR-4535, hsa-miR-4536-3p, hsa-miR-4536-5p, hsa-miR-4537, hsa-miR-4538, hsa-miR-4539, hsa-miR-454-3p, hsa-miR-454-5p, hsa-miR-4540, hsa-miR-455-3p, hsa-miR-455-5p, hsa-miR-4632-3p, hsa-miR-4632-5p, hsa-miR-4633-3p, hsa-miR-4633-5p,
hsa-miR-4634, hsa-miR-4635, hsa-miR-4636, hsa-miR-4637, hsa-miR-4638-3p, hsa-miR-4638-5p, hsa-miR-4639-3p, hsa-miR-4639-5p, hsa-miR-4640-3p, hsa-miR-4640-5p, hsa-miR-4641, hsa-miR-4642, hsa-miR-4643, hsa-miR-4644, hsa-miR-4645-3p, hsa-miR-4645-5p, hsa-miR-4646-3p, hsa-miR-4646-5p, hsa-miR-4647, hsa-miR-4648, hsa-miR-4649-3p, hsa-miR-4649-5p, hsa-miR-4650-3p, hsa-miR-4650-5p, hsa-miR-4651,
hsa-miR-4652-3p, hsa-miR-4652-5p, hsa-miR-4653-3p, hsa-miR-4653-5p, hsa-miR-4654, hsa-miR-4655-3p, hsa-miR-4655-5p, hsa-miR-4656, hsa-miR-4657, hsa-miR-4658, hsa-miR-4659a-3p, hsa-miR-4659a-5p, hsa-miR-4659b-3p, hsa-miR-4659b-5p, hsa-miR-466, hsa-miR-4660, hsa-miR-4661-3p, hsa-miR-4661-5p, hsa-miR-4662a-3p, hsa-miR-4662a-5p, hsa-miR-4662b, hsa-miR-4663, hsa-miR-4664-3p, hsa-miR-4664-5p, hsa-miR-4665-3p,
hsa-miR-4665-5p, hsa-miR-4666a-3p, hsa-miR-4666a-5p, hsa-miR-4666b, hsa-miR-4667-3p, hsa-miR-4667-5p, hsa-miR-4668-3p, hsa-miR-4668-5p, hsa-miR-4669, hsa-miR-4670-3p, hsa-miR-4670-5p, hsa-miR-4671-3p, hsa-miR-4671-5p, hsa-miR-4672, hsa-miR-4673, hsa-miR-4674, hsa-miR-4675, hsa-miR-4676-3p, hsa-miR-4676-5p, hsa-miR-4677-3p, hsa-miR-4677-5p, hsa-miR-4678, hsa-miR-4679, hsa-miR-4680-3p, hsa-miR-4680-5p,
hsa-miR-4681, hsa-miR-4682, hsa-miR-4683, hsa-miR-4684-3p, hsa-miR-4684-5p, hsa-miR-4685-3p, hsa-miR-4685-5p, hsa-miR-4686, hsa-miR-4687-3p, hsa-miR-4687-5p, hsa-miR-4688, hsa-miR-4689, hsa-miR-4690-3p, hsa-miR-4690-5p, hsa-miR-4691-3p, hsa-miR-4691-5p, hsa-miR-4692, hsa-miR-4693-3p, hsa-miR-4693-5p, hsa-miR-4694-3p, hsa-miR-4694-5p, hsa-miR-4695-3p, hsa-miR-4695-5p, hsa-miR-4696, hsa-miR-4697-3p,
hsa-miR-4697-5p, hsa-miR-4698, hsa-miR-4699-3p, hsa-miR-4699-5p, hsa-miR-4700-3p, hsa-miR-4700-5p, hsa-miR-4701-3p, hsa-miR-4701-5p, hsa-miR-4703-3p, hsa-miR-4703-5p, hsa-miR-4704-3p, hsa-miR-4704-5p, hsa-miR-4705, hsa-miR-4706, hsa-miR-4707-3p, hsa-miR-4707-5p, hsa-miR-4708-3p, hsa-miR-4708-5p, hsa-miR-4709-3p, hsa-miR-4709-5p, hsa-miR-4710, hsa-miR-4711-3p, hsa-miR-4711-5p, hsa-miR-4712-3p, hsa-miR-4712-5p,
hsa-miR-4713-3p, hsa-miR-4713-5p, hsa-miR-4714-3p, hsa-miR-4714-5p, hsa-miR-4715-3p, hsa-miR-4715-5p, hsa-miR-4716-3p, hsa-miR-4716-5p, hsa-miR-4717-3p, hsa-miR-4717-5p, hsa-miR-4718, hsa-miR-4719, hsa-miR-4720-3p, hsa-miR-4720-5p, hsa-miR-4721, hsa-miR-4722-3p, hsa-miR-4722-5p, hsa-miR-4723-3p, hsa-miR-4723-5p, hsa-miR-4724-3p, hsa-miR-4724-5p, hsa-miR-4725-3p, hsa-miR-4725-5p, hsa-miR-4726-3p, hsa-miR-4726-5p
